Gene set: PMC3196688-1755-8794-4-71-S3.DOC-1-amino Acid Metabolism LT Down
Species: Homo sapiens
Database: Enrichr library Rummagene signatures
Study: PMC3196688
Set type: gene sets mined from supplementary tables of open-access papers
Resource: https://rummagene.com/

Labelled down (29):
ACOX2, ACY1, AGMAT, ANGPTL3, ATP2B2, CES2, CPS1, DDAH1, DNASE1L3, FTCD, GAMT, GCAT, GCSH, GOT1, HAL, HIBCH, HSD17B6, ITIH2, LYVE1, MAT1A, PAH, PFKFB1, PRODH2, PSAT1, SHMT1,
SLC27A5, SLC7A9, THNSL1, TPD52L1
